Compound: PD181432
Species: Homo sapiens
Database: Probes & Drugs

Targets (16):
- GABRA1 (gamma-aminobutyric acid type A receptor subunit alpha1): biochemical pActivity 6.73
- GABRA2 (gamma-aminobutyric acid type A receptor subunit alpha2): biochemical pActivity 6.73
- GABRA3 (gamma-aminobutyric acid type A receptor subunit alpha3): biochemical pActivity 6.73
- GABRA4 (gamma-aminobutyric acid type A receptor subunit alpha4): biochemical pActivity 6.73
- GABRA5 (gamma-aminobutyric acid type A receptor subunit alpha5): biochemical pActivity 6.73
- GABRA6 (gamma-aminobutyric acid type A receptor subunit alpha6): biochemical pActivity 6.73
- GABRB1 (gamma-aminobutyric acid type A receptor subunit beta1): biochemical pActivity 6.73
- GABRB2 (gamma-aminobutyric acid type A receptor subunit beta2): biochemical pActivity 6.73
- GABRB3 (gamma-aminobutyric acid type A receptor subunit beta3): biochemical pActivity 6.73
- GABRD (gamma-aminobutyric acid type A receptor subunit delta): biochemical pActivity 6.73
- GABRE (gamma-aminobutyric acid type A receptor subunit epsilon): biochemical pActivity 6.73
- GABRG1 (gamma-aminobutyric acid type A receptor subunit gamma1): biochemical pActivity 6.73
- GABRG2 (gamma-aminobutyric acid type A receptor subunit gamma2): biochemical pActivity 6.73
- GABRG3 (gamma-aminobutyric acid type A receptor subunit gamma3): biochemical pActivity 6.73
- GABRP (gamma-aminobutyric acid type A receptor subunit pi): biochemical pActivity 6.73
- GABRQ (gamma-aminobutyric acid type A receptor subunit theta): biochemical pActivity 6.73
